Organism: Gallus gallus
Source: Gene Ontology annotations
Aspect: cellular component
Evidence codes: IBA biological aspect of ancestor; IEA electronic annotation

Genes annotated directly (5):
- A0A8V0YXK2: part of, IBA; IEA
- CHUK: part of, IBA
- CWF19L1 (CWF19-like 1, cell cycle control (S. pombe)): part of, IBA
- ERC1 (ELKS/RAB6-interacting/CAST family member 1): part of, IEA
- IKBKG: part of, IBA

GO term: IkappaB kinase complex
A trimeric protein complex that phosphorylates inhibitory-kappaB (I-kappaB) proteins. The complex is composed of two kinase subunits (alpha and beta) and a regulatory gamma subunit (also called NEMO). In a resting state, NF-kappaB dimers are bound to inhibitory IKB proteins, sequestering NF-kappaB in the cytoplasm. Phosphorylation of I-kappaB targets I-kappaB for ubiquitination and proteasomal degradation, thus releasing the NF-kappaB dimers, which can translocate to the nucleus to bind DNA and regulate transcription.
Identifier: GO:0008385
Synonyms: heterotrimeric IKK complex; IKK complex; trimeric IKK complex
Parent terms: is a serine/threonine protein kinase complex; part of cytosol
